microRNA set: mmu00564 Glycerophospholipid metabolism
Species: Mus musculus
Database: miEAA, miRWalk Pathways mature

microRNAs (23):
mmu-miR-26a-5p, mmu-miR-17-5p, mmu-miR-34b-5p, mmu-miR-425-5p, mmu-miR-19b-3p, mmu-miR-30e-5p, mmu-miR-24-3p, mmu-miR-181a-5p, mmu-miR-297a-5p, mmu-miR-124-3p, mmu-miR-103-3p, mmu-miR-15a-5p, mmu-miR-340-5p, mmu-miR-362-5p, mmu-miR-206-3p, mmu-miR-541-5p, mmu-miR-136-5p, mmu-miR-149-5p, mmu-miR-301b-3p, mmu-miR-324-3p, mmu-miR-7b-5p, mmu-miR-9-5p, mmu-miR-758-3p
